PMC3040305-10585 2010 9367 MOESM1 ESM.xls-Suppl Table S3 - TranscriptVenn-SZ Down
Homo sapiens, Enrichr library Rummagene signatures

Study: PMC3040305
Set type: gene sets mined from supplementary tables of open-access papers
Resource: https://rummagene.com/

Labelled down (195):
MIF4GD, NHSL3, CDH1, TNFAIP2, RAB17, FGF9, TNFRSF10B, RAB11FIP4, CMTM4, OAT, EPCAM, ITGB6, ADRA1B, MICA, STAP2, PSG8, ARHGEF4, AFMID, DENND11, KIFC2, VSIG1, PRSS22, FAM110C, ITGB4, SLC35F3,
SULT2B1, ARHGAP45, RNPEPL1, KDF1, KRT7, CEACAM6, HILPDA, KLK6, STAU2, PSG7, TNFRSF10D, TSPAN13, SH3D19, MICB, PHKA1, UCHL1, SGK3, SCAMP2, RNASE1, LAMC2, BIK, RAB11FIP1, TAF9B, DVL1, TNFRSF10A,
CAPN1, MISP, KRT8, DVL1P1, SYTL2, TST, PSG4, PATJ, ATP11A, CFAP298, AHNAK2, WNT7B, SHTN1, MEIOB, PPM1H, ANTKMT, PRDX2, KISS1R, GLRB, SACK1H, FERMT1, CST6, MATCAP2, DTX2, BEAN1,
SMCO4, CDA, BCL2L1, FBXL16, NECTIN4, ARHGAP8, SORT1, MAPKAPK3, OVOL1, WNT7A, NOXA1, FUT1, GIPC1, ABR, JUP, AP1M2, TOM1L1, CEACAM7, BID, DDAH1, SPINT2, CLDN4, LMTK3, CYSTM1, SACK1A,
TNS4, OCIAD2, QSOX1, PPP1R14A, TSPAN15, DBNDD2, MAP7, FAM221A, SYTL1, SORL1, HK2, BCR, PPP1R14C, MAP3K8, RHOF, PSG9, ASS1, ASAH1, IL4R, MFNG, CAST, SHROOM3, TNFAIP8, PSG6, BICDL2,
NET1, STON2, SYNGR3, ST14, CELSR1, CEP170B, PSG1, RPS6KA2, KRT18, SBK1, MST1R, P2RY6, SERPINB5, DNAH5, CEACAM5, HPDL, CRIP1, SFN, ELFN2, STRBP, F11R, PKN1, EDN1, B3GNT6, PROSER2,
EPHX4, TMEM40, KRT80, SSH3, ABHD12, DAPP1, TPD52, CDS1, AGPAT2, ATP9A, SGMS2, TACSTD2, C8orf44-SGK3, TBC1D2, CELSR2, RPH3AL, DSG2, EHBP1L1, PTK2B, CEACAM1, FAM124A, MGST3, EPS8L2, F12, EEIG1,
KRT19, LPCAT1, GPRC5A, LRRFIP1, EVPL, ANO9, EPPK1, PERP, LRBA, SLC25A19, PSG3, ENO2, TNFRSF10C, CRIP2, CCND1, PFKFB3, MREG, GPR157, MATR3, EPB41
